PIGG
Homo sapiens, miEAA, NPInter mature

microRNAs (18):
- hsa-miR-218-1-3p
- hsa-miR-212-5p
- hsa-miR-29b-2-5p
- hsa-miR-370-3p
- hsa-miR-132-3p
- hsa-miR-302d-3p
- hsa-miR-324-3p
- hsa-miR-139-3p
- hsa-miR-196b-3p
- hsa-miR-6893-3p
- hsa-miR-154-3p
- hsa-miR-224-5p
- hsa-miR-29a-5p
- hsa-miR-186-3p
- hsa-miR-3529-5p
- hsa-miR-379-3p
- hsa-miR-489-3p
- hsa-miR-1306-3p
